Relations of Homo sapiens ENTHD1 in MSigDB transcription factor motif sets, through Pathway Commons

ENTHD1 has its expression controlled by CEBPA; ELK1; NFE2L1.